GO term: cell proliferation involved in embryonic placenta development
Species: Mus musculus
Database: Gene Ontology annotations
Description: The multiplication or reproduction of cells, resulting in the expansion of the population in the embryonic placenta.
Identifier: GO:0060722
Parent terms: is a cell population proliferation; part of embryonic placenta development
Child terms with annotated genes: spongiotrophoblast cell proliferation (2)
Aspect: biological process
Evidence codes: IMP mutant phenotype

Genes annotated directly (1):
- Tex19.1 (testis expressed gene 19.1): acts upstream of or within, IMP PMID:23364048

Further genes annotated to more specific terms (1):
Igf2
